# Cancer cell, Brain, Medulloblastoma

Organism: Mus musculus
Source: CellMarker 2.0
Tissue: Brain
Condition: Medulloblastoma

Marker genes (1):
- Zic1 (zinc finger protein of the cerebellum 1): experiment (PMID 34254999)

Cell Ontology: CL:0001064
Papers: Tumor cells generate astrocyte-like cells that contribute to SHH-driven medulloblastoma relapse. The Journal of experimental medicine 2021 (PMID 34254999)
